Organism: Mus musculus
Source: Gene Ontology annotations
Aspect: biological process
Evidence codes: IGI genetic interaction; IMP mutant phenotype

Genes annotated directly (5):
- Atp1a1 (ATPase, Na+/K+ transporting, alpha 1 polypeptide): acts upstream of or within, IMP PMID:15485817
- Atp1a2 (ATPase, Na+/K+ transporting, alpha 2 polypeptide): acts upstream of or within, IMP PMID:10360172
- Atp2a2 (ATPase, Ca++ transporting, cardiac muscle, slow twitch 2): acts upstream of or within, IGI with Pln PMID:10555147
- Pde4d (phosphodiesterase 4D, cAMP specific): involved in, IMP PMID:21903937
- Pln (phospholamban): acts upstream of or within, IGI with Atp2a2 PMID:10555147; IMP PMID:8062415

Further genes annotated to more specific terms (21):
- Bin1 (bridging integrator 1)
- Adcy10 (adenylate cyclase 10)
- Tac1 (tachykinin 1)
- Adra1a (adrenergic receptor, alpha 1a)
- Chrm3 (cholinergic receptor, muscarinic 3, cardiac)
- Grk2 (G protein-coupled receptor kinase 2)
- Spx (spexin hormone)
- Agtr2 (angiotensin II receptor, type 2)
- Adra1d (adrenergic receptor, alpha 1d)
- Tnf (tumor necrosis factor)
- Adrb3 (adrenergic receptor, beta 3)
- Sri (sorcin)
- Npff (neuropeptide FF-amide peptide precursor)
- Pde5a (phosphodiesterase 5A, cGMP-specific)
- Zc3h12a (zinc finger CCCH type containing 12A)
- Fkbp1b (FK506 binding protein 1b)
- Uts2 (urotensin 2)
- Pik3r1 (phosphoinositide-3-kinase regulatory subunit 1)
- Trpv1 (transient receptor potential cation channel, subfamily V, member 1)
- Gjd3 (gap junction protein, delta 3)
- Sptbn4 (spectrin beta, non-erythrocytic 4)

GO term: negative regulation of heart contraction
Any process that stops, prevents, or reduces the frequency, rate or extent of heart contraction.
Identifier: GO:0045822
Synonyms: down regulation of heart contraction; down-regulation of heart contraction; downregulation of heart contraction
Parent terms: is a regulation of heart contraction; is a negative regulation of blood circulation
Regulates: negatively regulates heart contraction
Child terms with annotated genes: negative regulation of the force of heart contraction involved in baroreceptor response to increased systemic arterial blood pressure (1); negative regulation of the force of heart contraction by chemical signal (1); negative regulation of heart rate (15); negative regulation of cardiac muscle contraction (6)
